# Limb cells, Kidney

Organism: Mus musculus
Source: singleCellBase
Tissue: Kidney

Markers, PMID 33197428 (2):
Umod Slc12a1

Markers, PMID 33197428 (2):
Aqp1, Slc39a8

Subtypes: Loh thick ascending limb; Loh thin descending limb
Papers: Molecular detection of maturation stages in the developing kidney
